# Gnai2

Organism: Mus musculus
Source: miEAA, miRTarBase mature

microRNAs (2):
mmu-miR-30e-5p, mmu-miR-34b-5p
